Organism: Homo sapiens
Source: Harmonizome dataset DisGeNET Gene-Disease Associations
Set type: disease
Association: gene-disease associations curated from genetic association studies
Measurement: genetic association by data aggregation from genome-wide association and other genetic association studies

Genes (8):
- COX7B (cytochrome c oxidase subunit 7B)
- HCCS (holocytochrome c synthase)
- GNRH2 (gonadotropin releasing hormone 2)
- WNT4 (Wnt family member 4)
- AMH (anti-Mullerian hormone)
- RSPO1 (R-spondin 1)
- SRY (sex determining region Y)
- NDUFB11 (NADH:ubiquinone oxidoreductase subunit B11)

Gene set: Ovotestis
A hermaphrodite gonad (as in some scale insects). (BRENDA Tissue and Enzyme Source Ontology, BTO_0000981)
Link: https://www.disgenet.org/browser/0/1/0/C4551490
